GO term: chemokine activity
Species: Xenopus tropicalis
Database: Gene Ontology annotations
Description: The function of a family of small chemotactic cytokines; their name is derived from their ability to induce directed chemotaxis in nearby responsive cells. All chemokines possess a number of conserved cysteine residues involved in intramolecular disulfide bond formation. Some chemokines are considered pro-inflammatory and can be induced during an immune response to recruit cells of the immune system to a site of infection, while others are considered homeostatic and are involved in controlling the migration of cells during normal processes of tissue maintenance or development. Chemokines are found in all vertebrates, some viruses and some bacteria.
Identifier: GO:0008009
Parent terms: is a cytokine activity; is a chemokine receptor binding
Aspect: molecular function
Evidence codes: IEA electronic annotation; ISS sequence or structural similarity

Genes annotated directly (1):
- cxcl12 (C-X-C motif chemokine ligand 12): enables, IEA; ISS

Genes annotated directly: enables, IEA (27):
- LOC100491460 (growth-regulated alpha protein)
- ccl27 (C-C motif chemokine ligand 27)
- ccl20.2 (C-C motif chemokine 20 gene 2)
- cxcl11 (C-X-C motif chemokine ligand 11)
- LOC105946710 (C-C motif chemokine 4 homolog)
- cxcl8a (C-X-C motif chemokine ligand 8a gene 1)
- cxcl13 (C-X-C motif chemokine ligand 13)
- LOC100490971 (C-C motif chemokine 21-like)
- xcl1 (X-C motif chemokibe ligand)
- ccl25 (C-C motif chemokine ligand 25)
- ccl20a (C-C motif chemokine 20)
- cxcl14 (chemokine (C-X-C motif) ligand 14)
- ccl4 (C-C motif chemokine ligand 4)
- ccl28 (C-C motif chemokine ligand 28)
- ccl5 (chemokine (C-C motif) ligand 5)
- cxcl16 (C-X-C motif chemokine ligand 16)
- cxcl8b.2 (C-X-C motif chemokine ligand 8b gene 2)
- cxcl8b (C-X-C motif chemokine ligand 8b gene 1)
- ccl14 (C-C motif chemokine ligand 14)
- ccl19 (C-C motif chemokine 19)
- LOC101733569 (eotaxin-like)
- ccl20 (C-C motif chemokine ligand 20)
- LOC100493779 (C-C motif chemokine 4)
- cxcl10 (C-X-C motif chemokine ligand 10)
- cxcl8a.2 (C-X-C motif chemokine ligand 8a gene 2)
- cxcl2 (C-X-C motif chemokine ligand 2)
- cxcl9 (C-X-C motif chemokine ligand 9)
